Organism: Mus musculus
Source: miEAA, miRTarBase mature

microRNAs (3):
- mmu-miR-320-3p
- mmu-miR-466i-3p
- mmu-miR-466l-3p

microRNA set: Ccdc121
